Histidinemia
Homo sapiens, Harmonizome dataset DISEASES Text-mining Gene-Disease Association Evidence Scores 2025

A histidine metabolism disease that involves a deficiency of the enzyme histidase. (Human Disease Ontology, DOID_0060168)

Set type: disease
Association: gene-disease associations from automated text-mining of biomedical literature
Measurement: association by text-mining

Genes (59):
- HAL (histidine ammonia-lyase)
- ADSL (adenylosuccinate lyase)
- METTL22 (methyltransferase 22, Kin17 lysine)
- GOT1L1 (glutamic-oxaloacetic transaminase 1 like 1)
- UROC1 (urocanate hydratase 1)
- NIT2 (nitrilase family member 2)
- HAO2 (hydroxyacid oxidase 2)
- HYKK (hydroxylysine kinase)
- QDPR (quinoid dihydropteridine reductase)
- NANS (N-acetylneuraminate synthase)
- KIN (Kin17 DNA and RNA binding protein)
- SLC5A10 (solute carrier family 5 member 10)
- GLDC (glycine decarboxylase)
- UPB1 (beta-ureidopropionase 1)
- AMT (aminomethyltransferase)
- AP2A1 (adaptor related protein complex 2 subunit alpha 1)
- PTER (phosphotriesterase related)
- OR2T11 (olfactory receptor family 2 subfamily T member 11)
- LRSAM1 (leucine rich repeat and sterile alpha motif containing 1)
- PCBD1 (pterin-4 alpha-carbinolamine dehydratase 1)
- FTCD (formimidoyltransferase cyclodeaminase)
- AHCY (adenosylhomocysteinase)
- PHYKPL (5-phosphohydroxy-L-lysine phospho-lyase)
- ASPA (aspartoacylase)
- BCKDHB (branched chain keto acid dehydrogenase E1 subunit beta)
- GOT1 (glutamic-oxaloacetic transaminase 1)
- DPYD (dihydropyrimidine dehydrogenase)
- GCSH (glycine cleavage system protein H)
- MAT1A (methionine adenosyltransferase 1A)
- PRODH (proline dehydrogenase 1)
- SLC7A9 (solute carrier family 7 member 9)
- DMGDH (dimethylglycine dehydrogenase)
- SLC7A7 (solute carrier family 7 member 7)
- GDPD4 (glycerophosphodiester phosphodiesterase domain containing 4)
- RBM26 (RNA binding motif protein 26)
- TCEAL9 (transcription elongation factor A like 9)
- ETFDH (electron transfer flavoprotein dehydrogenase)
- PPEF2 (protein phosphatase with EF-hand domain 2)
- BCAT2 (branched chain amino acid transaminase 2)
- IPMK (inositol polyphosphate multikinase)
- OAT (ornithine aminotransferase)
- BCKDHA (branched chain keto acid dehydrogenase E1 subunit alpha)
- ALDH1L1 (aldehyde dehydrogenase 1 family member L1)
- AMDHD1 (amidohydrolase domain containing 1)
- SLC3A1 (solute carrier family 3 member 1)
- ATP6V1G3 (ATPase H+ transporting V1 subunit G3)
- KIF16B (kinesin family member 16B)
- DIS3L (DIS3 like exosome 3'-5' exoribonuclease)
- LTA4H (leukotriene A4 hydrolase)
- ATP6V0E1 (ATPase H+ transporting V0 subunit e1)
- FBXO40 (F-box protein 40)
- STXBP5L (syntaxin binding protein 5L)
- ATP6V1F (ATPase H+ transporting V1 subunit F)
- ETNPPL (ethanolamine-phosphate phospho-lyase)
- LRRN1 (leucine rich repeat neuronal 1)
- MATK (megakaryocyte-associated tyrosine kinase)
- ACADS (acyl-CoA dehydrogenase short chain)
- SLCO5A1 (solute carrier organic anion transporter family member 5A1)
- KYAT3 (kynurenine aminotransferase 3)
